# abnormal protein autophosphorylation during vegetative growth

Organism: Schizosaccharomyces pombe
Source: PomBase single-locus phenotype annotations

A cellular process phenotype observed in the vegetative growth phase of the life cycle in which the autophosphorylation of one or more specific proteins, or of specific protein sites, is abnormal. Protein autophosphorylation is the phosphorylation by a protein of one or more of its own amino acid residues, or residues on an identical protein.

Genes whose perturbation gives this phenotype (1):
- hsk1 (Dbf4(Dfp1)-dependent protein kinase Hsk1): hsk1-1312 (amino_acid_mutation, Not assayed or wild type, Enzyme assay data) PMID:11027263

Further genes annotated to more specific terms (9):
cds1, cmk2, cpc2, gcn2, nak1, pat1, pmo25, pol1, srk1

Identifier: FYPO:0003019
Parent terms: is a abnormal protein modification during vegetative growth; is a abnormal protein phosphorylation
Child terms with annotated genes: abolished protein autophosphorylation during vegetative growth (7); increased protein autophosphorylation during vegetative growth (2); decreased protein autophosphorylation during vegetative growth (2)
